Disease: inclusion body myopathy with early-onset Paget disease of bone with or without frontotemporal dementia 1
Species: Caenorhabditis elegans
Database: Alliance of Genome Resources disease annotations
Description: An inclusion body myopathy with Paget disease of bone and frontotemporal dementia that has material basis in heterozygous mutation in VCP on chromosome 9p13.3.
Identifier: DOID:0111385
Synonyms: IBMPFD1; inclusion body myopathy with early-onset Paget disease with or without frontotemporal dementia 1; INCLUSION BODY MYOPATHY WITH PAGET DISEASE OF BONE AND FRONTOTEMPORAL DEMENTIA TYPE 1; MSP1; multisystem proteinopathy 1
Parent terms: is a autosomal dominant disease; is a inclusion body myopathy with Paget disease of bone and frontotemporal dementia
Evidence codes: IEA electronic annotation

Associated genes (2):
- cdc-48.1 (Transitional endoplasmic reticulum ATPase homolog 1): implicated via orthology, IEA based on TER94 (Dme), VCP (Hsa)
- cdc-48.2 (Transitional endoplasmic reticulum ATPase homolog 2): implicated via orthology, IEA based on TER94 (Dme), VCP (Hsa)
